Pathway: Tryptophan Metabolism
Species: Mus musculus
Database: SMPDB, Enrichment Map gene sets
Identifier: SMP0000063
Note: members projected from human orthologs

Genes (17):
- Haao (3-hydroxyanthranilate 3,4-dioxygenase)
- Cyp1a1 (cytochrome P450, family 1, subfamily a, polypeptide 1)
- Tdo2 (tryptophan 2,3-dioxygenase)
- Acmsd (amino carboxymuconate semialdehyde decarboxylase)
- Wars1 (tryptophanyl-tRNA synthetase1)
- Tph1 (tryptophan hydroxylase 1)
- Kmo (kynurenine 3-monooxygenase)
- Wars2 (tryptophanyl tRNA synthetase 2 (mitochondrial))
- Afmid (arylformamidase)
- Cat (catalase)
- Inmt (indolethylamine N-methyltransferase)
- Aanat (arylalkylamine N-acetyltransferase)
- Ido1 (indoleamine 2,3-dioxygenase 1)
- Ddc (dopa decarboxylase)
- Aldh2 (aldehyde dehydrogenase 2, mitochondrial)
- Aadat (aminoadipate aminotransferase)
- Kynu (kynureninase)
